Organism: Macaca mulatta
Source: Gene Ontology annotations
Aspect: molecular function
Evidence codes: IEA electronic annotation

Genes annotated directly (1):
- PADI4: enables, IEA

GO term: histone H3R17 arginine deiminase activity
Catalysis of the reaction: H2O + histone H3 L-arginyl (position 17)= histone H3 L-citrullyl (position 17) + NH4+, resulting in histone H3 citrullination at position 17.
Identifier: GO:0140797
Synonyms: H3-R17 citrullination; histone H3-R17 arginine deiminase activity; histone-arginine deiminase activity (H3-R17 specific)
Parent terms: is a histone H3 arginine deiminase activity
